# microparticle

Organism: Homo sapiens
Source: miEAA, miRandola mature

microRNAs (7):
- hsa-miR-25-3p
- hsa-miR-92a-3p
- hsa-miR-19b-3p
- hsa-miR-106b-3p
- hsa-miR-222-3p
- hsa-miR-143-3p
- hsa-miR-21-5p
